# Pulmonary Pathology

Organism: Homo sapiens
Source: Harmonizome dataset DisGeNET Gene-Disease Associations
Set type: disease
Association: gene-disease associations curated from genetic association studies
Measurement: genetic association by data aggregation from genome-wide association and other genetic association studies

Genes (26):
- AVP (arginine vasopressin)
- ITSN1 (intersectin 1)
- LOC102724197 (inactive glutathione hydrolase 2)
- FGF23 (fibroblast growth factor 23)
- CXCL8 (C-X-C motif chemokine ligand 8)
- PRTN3 (proteinase 3)
- CD44 (CD44 molecule (IN blood group))
- CCL2 (C-C motif chemokine ligand 2)
- AXL (AXL receptor tyrosine kinase)
- PGF (placental growth factor)
- TSLP (thymic stromal lymphopoietin)
- TNF (tumor necrosis factor)
- VEGFA (vascular endothelial growth factor A)
- LILRB3 (leukocyte immunoglobulin like receptor B3)
- LOC102725035 (leukocyte immunoglobulin-like receptor subfamily B member 3)
- BCL2 (BCL2 apoptosis regulator)
- CD69 (CD69 molecule)
- LILRA6 (leukocyte immunoglobulin like receptor A6)
- IL1B (interleukin 1 beta)
- EPAS1 (endothelial PAS domain protein 1)
- KDR (kinase insert domain receptor)
- IL4 (interleukin 4)
- MYD88 (MYD88 innate immune signal transduction adaptor)
- CD40LG (CD40 ligand)
- GGTLC1 (gamma-glutamyltransferase light chain 1)
- HSPA4 (heat shock protein family A (Hsp70) member 4)

Link: https://www.disgenet.org/browser/0/1/0/C0748168
